increased vegetative cell shrinkage
Schizosaccharomyces pombe, PomBase single-locus phenotype annotations

A cell size phenotype in which a vegetative cell has a reduced volume or dimensions compared to a size previously observed for the same cell.

Identifier: FYPO:0007910
Parent terms: is a abnormal cell size

Genes whose perturbation gives this phenotype (1):
- mtl2 (protein Mtl2): mtl2+ (wild_type, Knockdown, microscopy) PMID:23907979
